familial hemophagocytic lymphohistiocytosis 4
Danio rerio, Alliance of Genome Resources disease annotations

A hemophagocytic lymphohistiocytosis that has material basis in an autosomal recessive mutation of the STX11 gene on chromosome 6q24.2.

Identifier: DOID:0110924
Synonyms: FHL4; HLH4; HPLH4; STX11-RELATED CONDITION
Parent terms: is a autosomal recessive disease; is a Familial Hemophagocytic Lymphohistiocytoses
Evidence codes: IEA electronic annotation

Associated genes (3):
- stx11a (syntaxin 11a): implicated via orthology, IEA based on STX11 (Hsa), Stx11 (Mmu)
- stx11b.1 (syntaxin 11b, tandem duplicate 1): implicated via orthology, IEA based on STX11 (Hsa), Stx11 (Mmu)
- stx11b.2 (syntaxin 11b, tandem duplicate 2): implicated via orthology, IEA based on STX11 (Hsa)
